Epilepsy, Supplementary Motor
Homo sapiens, DisGeNET, curated associations

UMLS: C0393683
Class: Disease or Syndrome

Associated genes (4):
- CHRNA4 (cholinergic receptor nicotinic alpha 4 subunit): score 0.30; CTD; 3 papers
- CHRNB2 (cholinergic receptor nicotinic beta 2 subunit): score 0.30; CTD; 1 papers
- SLC4A10 (solute carrier family 4 member 10): score 0.30; CTD; 1 papers
- KCNT1 (potassium sodium-activated channel subfamily T member 1): score 0.30; CTD; 1 papers
